Organism: Rattus norvegicus
Source: Gene Ontology annotations
Aspect: biological process
Evidence codes: IBA biological aspect of ancestor; IEA electronic annotation; ISO sequence orthology; ISS sequence or structural similarity

Genes annotated directly (13):
- Pogz (pogo transposable element derived with ZNF domain): involved in, ISO
- Pds5b (PDS5 cohesin associated factor B): involved in, IEA; ISS; IBA; ISO
- Pttg1: acts upstream of or within, ISO
- Cdca5 (cell division cycle associated 5): involved in, ISO
- Haspin (histone H3 associated protein kinase): involved in, IEA; ISO
- Hdac8 (histone deacetylase 8): involved in, ISS; ISO
- Chtf8 (chromosome transmission fidelity factor 8): involved in, IEA
- Dscc1: involved in, IEA
- Pds5a (PDS5 cohesin associated factor A): involved in, IEA; IBA; ISO
- Mau2: involved in, IEA; ISO
- Cdc20 (cell division cycle 20): acts upstream of or within, ISO
- Nipbl (NIPBL, cohesin loading factor): involved in, IEA; ISO
- Smc3 (structural maintenance of chromosomes 3): involved in, IBA

Further genes annotated to more specific terms (7):
- Bod1 (biorientation of chromosomes in cell division 1)
- Naa50 (N(alpha)-acetyltransferase 50, NatE catalytic subunit)
- Cdk11bl1 (cyclin-dependent kinase 11B like 1)
- Cdk11b (cyclin-dependent kinase 11B)
- Rb1 (RB transcriptional corepressor 1)
- Sgo2 (shugoshin 2)
- Sgo1 (shugoshin 1)

GO term: mitotic sister chromatid cohesion
The cell cycle process in which the sister chromatids of a replicated chromosome are joined along the entire length of the chromosome, from their formation in S phase through metaphase during a mitotic cell cycle. This cohesion cycle is critical for high fidelity chromosome transmission.
Identifier: GO:0007064
Parent terms: is a sister chromatid cohesion
Child terms with annotated genes: establishment of mitotic sister chromatid cohesion (1); maintenance of mitotic sister chromatid cohesion (4); mitotic sister chromatid cohesion, centromeric (6)
